GO term: NAD transport
Species: Rattus norvegicus
Database: Gene Ontology annotations
Description: The directed movement of nicotinamide adenine dinucleotide into, out of or within a cell, or between cells, by means of some agent such as a transporter or pore; transport may be of either the oxidized form, NAD, or the reduced form, NADH.
Identifier: GO:0043132
Synonyms: NAD (oxidized) transport; NAD (reduced) transport; NADH transport; nicotinamide adenine dinucleotide transport; oxidized NAD transport; oxidized nicotinamide adenine dinucleotide transport
Parent terms: is a adenine nucleotide transport
Child terms with annotated genes: NAD transmembrane transport (5)
Aspect: biological process
Evidence codes: ISO sequence orthology

Genes annotated directly (1):
- P2rx7 (purinergic receptor P2X 7): acts upstream of or within, ISO

Further genes annotated to more specific terms (5):
- Slc25a17 (solute carrier family 25 member 17)
- Slc25a47 (solute carrier family 25, member 47)
- Slc25a51 (solute carrier family 25, member 51)
- Slc25a51l1 (solute carrier family 25, member 51 like 1)
- Slc25a52 (solute carrier family 25, member 52)
